Transcription factor: TBX19 (T-box transcription factor 19)
Species: Homo sapiens
Database: ChEA3 tissue library, brain
Content: genes co-expressed with the factor in samples of this tissue

Co-expressed genes (300):
ABCC4, UBE4A, RP4-742C19.12, LRRC74A, UBR1, RPN2, ZNF99, SPCS2P3, OR5AC1, TRBV7-4, MRPL45P1, RP11-170N16.1, TPR, GSDMA, COX6B1P3, TIPIN, KLHL12, COX5BP6, NECTIN4, LYL1, LDHC, SHISAL2A, CDK5RAP2, HNRNPH1, CXCR6,
ANKRD10, PTBP2, ZNF839P1, CFAP107, SYNE2, CTCFL, LINC02898, PPP1R11P2, LDHAL6CP, NUP155, FBXL21P, AC016831.6, CIAPIN1, MDM4, DMRTA2, GSG1, ZNF652, SRSF6, CYP1A2, CSNK1A1, SPN, IL21R, SPCS2, MARCKSL1P2, GALR1,
ARID2, RDH16, RP11-606M12.1, RP1-76C18.1, RP11-551L14.4, TMC2, TXNDC9, ZNF665, RP1-217P22.2, HTN1, F2RL3, RP4-800G7.1, PLIN5, EFCAB3, TMPRSS12, TGFBR1, PNLIPRP1, ACSM2A, SLFN12L, SOX9, CFAP69, ACTG1P17, TCF23, RPS20P5, SLC30A2,
KCNK6, TRA2A, TSPY17P, PRKD3, TAS1R3, DPYSL2, ATP8B3, ACOXL, CCL28, ARSK, HCAR1, ENPP7, PCMTD1, EIF4E, LILRA2, TMEM67, MCOLN2, RNF125, C4BPB, RP11-153M7.3, AC007677.2, MRPL42, TECRL, CASP14, BEST2,
PCBD2, ZNF814, IAH1, MTCO3P45, CLEC17A, PPIL4, XKR5, HMGN2P7, IFT88, KLF2P3, RHEBP3, NUDT19, AP1S3, ZNF286A, ADGRF1, AC090154.1, OR5D17P, SET, USHBP1, LIX1, GAPDHP57, CTB-23I7.3, LLNLR-285B5.1, GRM6, PLA2G2D,
RP11-697N18.3, ITGB3BP, ERVV-1, RP11-139K1.2, TPH2, TMEM89, IL2RA, PTPRVP, CNGA2, CLDN25, C1orf56, RP11-44F14.1, AMD1P4, DNM1P46, PRRG4, GGT6, AL356053.1, SAMD5, PLA2G4D, FBXO45, ADH4, STRC, FEM1AP4, CLHC1, AC066615.1,
PDZPH1P, G6PC1, ARL17B, NIBAN3, AP002962.1, ZNF570, CHRNB4, RP11-33B1.1, RANBP17, ANKLE1, EPHA5, ZMYM1, DCLRE1C, PPP6R3, RP11-490K7.4, NCMAP, AL365202.1, CHIAP2, CABP4, RP11-612J15.3, PARP15, HPSE, AL049794.1, NHSL1, FBXO24,
ZNF624, AL137860.1, AC109829.2, ZNF487, RP11-124L9.1, TOB1, IKZF3, CTD-2554C21.2, SERPINA10, XRRA1, MCTP2, BSND, SPATA6L, ACSM2B, AKR1B15, TMPRSS11B, RP11-157L3.11, CIROZ, KCNE4, RP11-671E7.1, EYS, CFAP97D1, CHRM5, RAB2B, CCDC38,
CTC-539A10.7, TRIM73, ALPK1, C6orf132, KLRK1, AC010412.1, AC022405.1, GCSAML, ANKRD44, METTL15P3, ALG9, CAPZA1, CTD-2046J7.1, TMEM40, TSACC, RP11-286N22.8, PIAS1, USP21, RP11-368J21.3, KIR3DX1, NFRKB, TMPRSS4, C2CD4A, AC008810.1, AL135745.1,
PKD1L2, NXNL2, RP11-15G8.1, RP11-34P13.15, MRPS17P1, REXO1L1P, PTPN7, ACKR2, TOGARAM2, MTIF3, RP11-203I2.2, TMEM154, MDS2, RP11-231P20.6, NUDT16L2P, RP11-114H23.3, DMRT1, PAICSP6, LCN15, ARL17A, PTGIR, INSL6, PABPC1P11, AP006285.1, AP006285.2,
SLC22A11, CCN5, RP11-147I3.1, IGDCC4, MMS22L, SEC22B, TRAPPC3L, TNFRSF9, ESCO2, CHST5, PHIP, RP11-75A9.1, PDE6A, PAPOLG, IREB2, FYB2, ERVFRD-1, PPP1CB, SIN3A, WTAP, CFP, AC005539.2, FBXO48, LRRC74B, DEDD,
MRPS23, EPS15P1, ZNF774, AC008565.1, NBPF8, RP11-216N14.7, PRPF39, GTF2IRD1, OLA1P3, RP5-1000K24.2, TCAF2, RP11-809N15.3, GIPR, ZDHHC15, MTF2, SPAG4, ZNF66, CEP162, FDPSP5, GFI1B, MUC21, IZUMO1, TLK1, HMGXB4, CYP2B7P
